GO term: synaptonemal complex organization
Species: Xenopus tropicalis
Database: Gene Ontology annotations
Description: A process that is carried out at the cellular level which results in the assembly, arrangement of constituent parts, or disassembly of a synaptonemal complex. A synaptonemal complex is a proteinaceous scaffold formed between homologous chromosomes during meiosis.
Identifier: GO:0070193
Synonyms: synaptonemal complex organisation
Parent terms: is a chromosome organization
Child terms with annotated genes: synaptonemal complex assembly (9)
Aspect: biological process
Evidence codes: IEA electronic annotation

Genes annotated directly (1):
- syce1 (synaptonemal complex central element protein 1): acts upstream of or within, IEA

Further genes annotated to more specific terms (8):
c4h1orf146, hormad1, trip13, tex11, syce2, tex15, sycp1, syce3
